Organism: Schizosaccharomyces pombe
Source: PomBase single-locus phenotype annotations

Genes whose perturbation gives this phenotype (13):
- spx2 (SPX/EXS domain-containing protein): spx2delta (deletion, Enzyme assay data) PMID:35012333
- vtc2 (polyphosphate synthetase): vtc2delta (deletion, Enzyme assay data) PMID:35012333
- duf8901 (cobalt/nickel-dependent phosphatase): duf8901delta (deletion, Enzyme assay data) PMID:35314193
- duf89 (cobalt/nickel-dependent phosphatase): duf89-D252A (amino_acid_mutation, Not assayed or wild type, Enzyme assay data) PMID:36882296
- vtc4 (transporter chaperone complex subunit vtc4): vtc4delta (deletion, Enzyme assay data) PMID:35012333
- gde1 (glycerophosphoryl diester phosphodiesterase Gde1): gde1delta (deletion, Enzyme assay data) PMID:35012333
- sec5 (exocyst complex subunit Sec5): sec5-S50A (amino_acid_mutation, Not assayed or wild type, Substance quantification) PMID:30726745
- pho7 (transcription factor Pho1): pho7-K282A (amino_acid_mutation, Not assayed or wild type, Enzyme assay data) PMID:31010807; pho7-N299A (amino_acid_mutation, Not assayed or wild type, Enzyme assay data) PMID:31010807
- rad24 (14-3-3 protein Rad24): rad24-deltaC (partial_amino_acid_deletion, Not assayed or wild type, Enzyme assay data) PMID:34967420
- rpb1 (DNA-directed RNA polymerase II subunit Rpb1): rpb1-(CTD-18repeats) (partial_amino_acid_deletion, Not assayed or wild type, Enzyme assay data) PMID:26264592; rpb1-(CTD-26repeats) (partial_amino_acid_deletion, Not assayed or wild type, Enzyme assay data) PMID:26264592; rpb1-(CTD-16repeats) (partial_amino_acid_deletion, Not assayed or wild type, Enzyme assay data) PMID:26264592; 3 more
- plt1 (phosphate transporter): plt1delta (deletion, Enzyme assay data) PMID:35012333
- pho4: pho4delta (deletion, Enzyme assay data) PMID:34967420; pho4-4 (unknown, Not assayed or wild type, Substance quantification) PMID:1394510
- siw14 (inositol pyrophosphatase Siw14): siw14delta (deletion, Enzyme assay data) PMID:38940614; siw14delta (deletion, Enzyme assay data) PMID:36882296

Phenotype: normal acid phosphatase activity
A molecular function phenotype in which the observed rate of acid phosphatase activity is normal (i.e. indistinguishable from wild type).
Identifier: FYPO:0003267
Parent terms: is a normal catalytic activity
